KNTC1 (Homo sapiens): relations recorded in MSigDB transcription factor motif sets

KNTC1 has its expression controlled by E2F1; GCM1; HSF1; HSF2; PAX4; TFDP1; YY1.